microRNA set: positive regulation of nitrogen compound metabolic process (GO:0051173)
Species: Mus musculus
Database: miEAA, GO Annotations indirect mature

microRNAs (7):
- mmu-miR-125a-5p
- mmu-miR-125b-5p
- mmu-miR-146a-5p
- mmu-miR-19a-3p
- mmu-miR-296-3p
- mmu-miR-298-5p
- mmu-miR-351-5p
